# DANG

Organism: Homo sapiens
Source: Harmonizome dataset CCLE Cell Line Gene Mutation Profiles
Set type: cell line
Association: gene-cell line associations by mutation of gene in cell line
Measurement: gene mutation by hybrid capture sequencing

Genes (83):
- AAK1 (AP2 associated kinase 1)
- ADGRG4 (adhesion G protein-coupled receptor G4)
- AKAP12 (A-kinase anchoring protein 12)
- MECOM (MDS1 and EVI1 complex locus)
- PRKCB (protein kinase C beta)
- GUCY2C (guanylate cyclase 2C)
- MAML3 (mastermind like transcriptional coactivator 3)
- FOXP1 (forkhead box P1)
- KRAS (KRas proto-oncogene, GTPase)
- PPP1R3A (protein phosphatase 1 regulatory subunit 3A)
- ATP13A5 (ATPase 13A5)
- WDHD1 (WD repeat and HMG-box DNA binding protein 1)
- ILK (integrin linked kinase)
- PRKDC (protein kinase, DNA-activated, catalytic subunit)
- VEGFC (vascular endothelial growth factor C)
- STK36 (serine/threonine kinase 36)
- NCOA3 (nuclear receptor coactivator 3)
- RUNX1T1 (RUNX1 partner transcriptional co-repressor 1)
- CLTCL1 (clathrin heavy chain like 1)
- NFKBIA (NFKB inhibitor alpha)
- FLI1 (Fli-1 proto-oncogene, ETS transcription factor)
- ETV1 (ETS variant transcription factor 1)
- CEP43 (centrosomal protein 43)
- AKAP9 (A-kinase anchoring protein 9)
- PRKD1 (protein kinase D1)
- TTN (titin)
- ERBB3 (erb-b2 receptor tyrosine kinase 3)
- GCNT2 (glucosaminyl (N-acetyl) transferase 2 (I blood group))
- NEK3 (NIMA related kinase 3)
- MAPKBP1 (mitogen-activated protein kinase binding protein 1)
- NSD3 (nuclear receptor binding SET domain protein 3)
- NUP210 (nucleoporin 210)
- TMEM123 (transmembrane protein 123)
- CXCL12 (C-X-C motif chemokine ligand 12)
- NR1H2 (nuclear receptor subfamily 1 group H member 2)
- CDC42BPB (CDC42 binding protein kinase beta)
- NPR1 (natriuretic peptide receptor 1)
- EPHA6 (EPH receptor A6)
- STK31 (serine/threonine kinase 31)
- MAML2 (mastermind like transcriptional coactivator 2)
- EDN1 (endothelin 1)
- MAP4K5 (mitogen-activated protein kinase kinase kinase kinase 5)
- MLLT1 (MLLT1 super elongation complex subunit)
- CCND3 (cyclin D3)
- UNC13C (unc-13 homolog C)
- GRIA3 (glutamate ionotropic receptor AMPA type subunit 3)
- NFATC1 (nuclear factor of activated T cells 1)
- IGF1R (insulin like growth factor 1 receptor)
- SCRIB (scribble planar cell polarity protein)
- GPHN (gephyrin)
- MYO18B (myosin XVIIIB)
- TRIM33 (tripartite motif containing 33)
- TCF21 (transcription factor 21)
- ZNF521 (zinc finger protein 521)
- FLNB (filamin B)
- WNK4 (WNK lysine deficient protein kinase 4)
- RECQL4 (RecQ like helicase 4)
- TNRC6B (trinucleotide repeat containing adaptor 6B)
- PLCB2 (phospholipase C beta 2)
- PDE4DIP (phosphodiesterase 4D interacting protein)
- TLK1 (tousled like kinase 1)
- MAF (MAF bZIP transcription factor)
- CHD5 (chromodomain helicase DNA binding protein 5)
- CDK11B (cyclin dependent kinase 11B)
- FN1 (fibronectin 1)
- RPS6KL1 (ribosomal protein S6 kinase like 1)
- MGA (MAX dimerization protein MGA)
- SMAD4 (SMAD family member 4)
- CARD10 (caspase recruitment domain family member 10)
- LETM2 (leucine zipper and EF-hand containing transmembrane protein 2)
- NCAM1 (neural cell adhesion molecule 1)
- INHBA (inhibin subunit beta A)
- SLC6A8 (solute carrier family 6 member 8)
- MPL (MPL proto-oncogene, thrombopoietin receptor)
- HERC2 (HECT and RLD domain containing E3 ubiquitin protein ligase 2)
- MAP3K14 (mitogen-activated protein kinase kinase kinase 14)
- KLK7 (kallikrein related peptidase 7)
- ALS2 (alsin Rho guanine nucleotide exchange factor ALS2)
- CRP (C-reactive protein)
- EIF4E (eukaryotic translation initiation factor 4E)
- MAP3K4 (mitogen-activated protein kinase kinase kinase 4)
- ADAM28 (ADAM metallopeptidase domain 28)
- TBK1 (TANK binding kinase 1)
